# lower jaw molar dental follicle

Organism: Mus musculus
Source: Alliance of Genome Resources curated wild-type expression
Aspect: anatomical structure

Genes expressed here (25):
- Ncam1 (neural cell adhesion molecule 1): (TS22, RNA in situ) PMID:15604101
- Lin28a (lin-28 homolog A): (TS22, immunohistochemistry) PMID:28683410
- Ntn3 (netrin 3): (TS22, RNA in situ) PMID:15604101
- Bmpr2 (bone morphogenetic protein receptor type 2): (TS22, RNA in situ) PMID:36675162
- Sema3a (sema domain, immunoglobulin domain (Ig), short basic domain, secreted, (semaphorin) 3A): (TS22, RNA in situ) PMID:15604101
- Pdlim7 (PDZ and LIM domain 7): (TS28, immunohistochemistry) PMID:20706776; (TS27, immunohistochemistry) PMID:20706776; 1 more
- Sdc4 (syndecan 4): (TS22, RNA in situ) PMID:32220631
- Egr1 (early growth response 1): (TS24, RNA in situ) PMID:1489725
- Pianp (PILR alpha associated neural protein): (TS22, RNA in situ) PMID:40102700
- Dact3 (dishevelled-binding antagonist of beta-catenin 3): (TS22, RNA in situ) PMID:20170752; (TS24, RNA in situ) PMID:20170752
- Egfr (epidermal growth factor receptor): (TS22, RNA in situ) PMID:10642790; (TS22, immunohistochemistry) PMID:10642790
- Satb2 (special AT-rich sequence binding protein 2): (TS24, immunohistochemistry) PMID:32873389
- Dact1 (dishevelled-binding antagonist of beta-catenin 1): (TS22, RNA in situ) PMID:20170752; (TS26, RNA in situ) PMID:20170752
- Gdnf (glial cell line derived neurotrophic factor): (TS22, RNA in situ) PMID:15604101
- Msx1 (msh homeobox 1): (TS24, RNA in situ) PMID:1358591; (TS22, RNA in situ) PMID:8101167; 2 more
- Map1lc3a (microtubule-associated protein 1 light chain 3 alpha): (TS28, immunohistochemistry) PMID:23052835
- Zfp354c (zinc finger protein 354C): (TS28, immunohistochemistry) PMID:12070276
- Postn (periostin, osteoblast specific factor): (TS25, immunohistochemistry) PMID:15386274; (TS27, RNA in situ) PMID:15042709; 1 more
- Kdr (kinase insert domain protein receptor): (TS22, immunohistochemistry) PMID:30793310
- Dlx6 (distal-less homeobox 6): (TS22, RNA in situ) PMID:11180832
- Prph (peripherin): (TS25, immunohistochemistry) PMID:30793310
- Ngf (nerve growth factor): (TS22, RNA in situ) PMID:15604101
- Mdk (midkine): (TS24, RNA in situ) PMID:7698992
- Rab23 (RAB23, member RAS oncogene family): (TS22, RNA in situ) PMID:15721142
- Sdc1 (syndecan 1): (TS22, RNA in situ) PMID:32220631

Identifier: EMAPA:35518
Parent terms: part of lower jaw molar
